# ZNF600 (zinc finger protein 600)

Organism: Homo sapiens
Source: ChEA3 tissue library, lymphatic
Content: genes co-expressed with the factor in samples of this tissue

Co-expressed genes (300):
ZNF211 ZNF224 RSRP1 RP11-488L18.4 ORMDL1 ZNF548 TRIM52 ERMN GOLGA8B PHF11 ZNF700 INTS6L BTN3A3 MFSD8 PPWD1 HNRNPA1L2 EMB SETD4 ZNF44 NBPF8 BTN2A1 RRN3P1 GOLGA8A IRAK4 OFD1
ZNF266 MIS12 ZBED5 AP000347.2 AP1G2 CASP1 ZNF671 RP11-407P18.1 AFG3L1P TRMT13 ZNF655 NKTR RNF166 IKZF5 HLA-F MTRF1 ZNF354A CH507-9B2.9 EML4 OSBPL7 ZNF529 DRICH1 ANKRD49 AP4B1 PRPF38B
RBL2 CLK1 PPIE BTN3A1 DENND1C ZDHHC6 ZNF80 HSD17B7P2 U82670.9 MRPS31 ZCCHC8 ZMAT1 ZNF83 MITD1 SNAI3 ITGAL TRAF3IP3 CARD8 PCED1B CCNT2 CD48 ATOSA GPR55 CYLD C11orf21
RP4-635E18.9 DEF6 AGAP2 BTG1P1 METTL17 NLRC3 CDC42SE1 GOLGA6L9 SUPT7L ITFG2 JAK3 NDUFAF7 ZNF140 HMGN4 RBM5 NPIPB5 ANAPC4 ERCC5 PRPF39 SMG1P2 SETDB2 ANXA2R AC241585.1 ARGLU1 CLK4
ADCY10P1 ZNF75D TPM3P9 CCT6A3P RP11-278C7.1 VCPKMT GPR65 RBM25 NLRP1 UBE4A RP11-1094M14.8 P2RY8 FAM231D SRSF11 POC5 ZRANB2 CLEC2D PRORSD1P CENATAC ZNF37BP RP11-147I3.1 POLG2 RASA4CP LRRC37B RGPD2
ANO9 ALG6 SLFN14 PRR13 HSPBAP1 CFAP44 RABGAP1L ZNF831 NADSYN1 TRAF1 NAA16 DYNLT2 NPIPA5 ANKRD10 MGAT4A CTRL RNF19A METTL3 LINS1 ALG13 PNISR GPR171 STK38 TRAF5 CCDC88C
NBPF11 PTPN22 SLAMF6 CXorf38 CLEC2B NBPF12 FCHSD1 PSTPIP1 CDC14A PRKXP1 ZNF195 CTD-2575K13.6 AC245100.1 RP11-33B1.1 FNBP4 TTC14 RRN3P2 CHTOP CPT1B RP11-75L1.2 TMEM161B RP11-686D22.10 PIGB AMZ2 RORA
DIP2A SNX20 RP11-835E18.4 ASNS SRSF7 TC2N AP000347.4 TTC32 PHKG2 CREBZF RHOF RBM26 GNRH1 TRGV10 TRIM22 PGBD2 ZSCAN26 ENTPD4 SAXO6 PARP8 NT5DC1 ARK2N PYHIN1 HACD4 PIGL
FDXACB1 NFATC2IP CD27 GORAB TMEM116 TPP2 TMEM63A TRGV8 C8orf44 THOC1 USPL1 TBCC PEX1 FGD3 ANKRA2 EVI2B MCM3AP FTH1P22 SMIM35 TRGV6 CH17-258A22.4 N4BP2L1 ZMYM6 KANSL3 OSGEPL1
ZSCAN32 CBX3P2 TMEM71 YPEL3 RP3-395C13.1 ELMO2 RBM6 CASP8 WIPF1 ZNF761 AHSA2P LRRC37A CD7 FAM111A ARMH2 AL592183.1 RASA2 PARVG RPL32P29 RUNX3 TMPRSS13 CLUHP3 ZNF138 CLEC12B NMRK1
TMEM218 RCAN3 EOLA2 GPR132 CCL5 STX16 ZBTB35 IL27RA ZNF137P MTERF4 AC097374.2 KRIT1 NR2C1 ZBTB40 RPL31P3 RNFT1 CYTH1 USP10 TNFAIP8 ICAM3 NSUN6 MED28 PLCB2 PPHLN1 PCNX2
TRABD DDX5 LIMD2 BIN2 DMTF1 IST1 CERS5 TP53I13 IL16 DFFB LDHAL6CP ZNF701 ZNF573 RP11-465B22.3 SEPTIN1 KCTD13 NME8 SLA2 GTF3C2 RCOR3 ATP6V1E2 APOBEC3G TMEM243 POMT1 DYRK2
